Natural killer (NK) cells, Bladder
Mus musculus, singleCellBase

Papers: Single-cell RNA sequencing reveals the tumor microenvironment and facilitates strategic choices to circumvent treatment failure in a chemorefractory bladder cancer patient
Tissue: Bladder

Markers, PMID 32460812 (2):
Ncr1, Xcl1
